Spironolactone Action Pathway
Rattus norvegicus, SMPDB, Enrichment Map gene sets

Identifier: SMP0000134
Note: members projected from human orthologs

Genes (29):
Slc7a7, Slc7a8, Slc7a5, Slc12a3, Slc22a2, Atp1a3, Slc14a2, Slc3a2, Scnn1b, Atp1a2, Atp1b3, Slc3a1, Slc12a6, Atp1b1, Slc12a1, Fxyd2, Slc6a20a, Slc7a6, Scnn1a, Atp1b2, Nr3c2, Clcnkb, Atp1a1, Atp1a4, Scnn1g,
Slc22a6, Slc38a4, Slc7a9, Slc1a1
